frontonasal dysplasia 2
Rattus norvegicus, Alliance of Genome Resources disease annotations

A frontonasal dysplasia that has material basis in homozygous mutation in the ALX4 gene on chromosome 11p11.

Identifier: DOID:0081046
Synonyms: FND2; FRONTONASAL DYSPLASIA WITH ALOPECIA AND GENITAL ANOMALY
Parent terms: is a autosomal recessive disease; is a frontonasal dysplasia; is a cryptorchidism; is a craniosynostosis; is a Hypertelorism; is a alopecia
Evidence codes: IEA electronic annotation

Associated genes (1):
- Alx4 (ALX homeobox 4): implicated via orthology, IEA based on ALX4 (Hsa)
